# GOBP_NEGATIVE_REGULATION_OF_GLYCOPROTEIN_BIOSYNTHETIC_PROCESS

Organism: Mus musculus
Source: MSigDB 2026.2.Mm, GO biological process

negative regulation of glycoprotein biosynthetic process

Members (16):
- Aatf (apoptosis antagonizing transcription factor)
- Abca7 (ATP-binding cassette, sub-family A member 7)
- Acot8 (acyl-CoA thioesterase 8)
- Adam10 (a disintegrin and metallopeptidase domain 10)
- Ago2 (argonaute RISC catalytic subunit 2)
- Bace2 (beta-site APP-cleaving enzyme 2)
- Gdpd5 (glycerophosphodiester phosphodiesterase domain containing 5)
- Hbegf (heparin-binding EGF-like growth factor)
- Itm2a (integral membrane protein 2A)
- Itm2b (integral membrane protein 2B)
- Itm2c (integral membrane protein 2C)
- Jak3 (Janus kinase 3)
- Mesd (mesoderm development LRP chaperone)
- Mest (mesoderm specific transcript)
- Mgat4d (MGAT4 family, member D)
- Slc2a10 (solute carrier family 2 (facilitated glucose transporter), member 10)

Exact source: GO:0010561
